Organism: Homo sapiens
Source: Harmonizome dataset GeneSigDB Published Gene Signatures
Set type: PubMedID
Association: gene-PubMedID associations by PubMedID of publication reporting gene signature
Measurement: association by data aggregation

Genes (102):
ACKR2 ACTN1 ADH1A AMD1 ANXA2 ANXA5 APEX1 ARL6IP5 ATP6V1G1 BAG5 BHLHE40 BTG1 CBX3 CCNG2 CDH6 CLDN7 CLPX COL6A1 CRY1 CSF2RA CTSW DMXL1 DNAJA2 DNM2 EGR2
EGR3 EHD1 EHMT2 EIF4A2 EMD FKBP2 FLOT1 FSTL3 GAS1 GATA2 GDI2 GGT1 GUCY1A2 HES1 HMHB1 ITM2A JUND KLF10 LRP5 MAFF MAGI2 MAPRE3 MAZ MBNL2 MED25
MKNK2 MSH2 MTA1 MTMR1 MYF5 NCDN NDUFB5 ORM1 PCBP2 PDS5A PEMT PHKG1 PHLDA1 PKM PLSCR1 PNLIP PPIE PPP1R3D PPP2CB PTPN21 PTPRD RAPGEF3 RBPMS RPL10A RPS2
RRAD RSL1D1 RUNX1 SAMD4A SCHIP1 SEC16A SERPINE1 SF1 SF3B4 SFPQ SHH SLC15A1 SMAD2 SMAD3 SMOX SREBF2 SRSF6 STX2 SUB1 TENT4A TGFB1 TOP2B UQCRQ VAMP1 VDAC2
VPS72 WHR1

Gene list: 15604209-Table1c
Study: PMID:15604209
Link: http://genesigdb.org/genesigdb/signaturedetail.jsp?signatureId=15604209-Table1c
